microRNA set: Schwann cell proliferation (GO:0014010)
Species: Rattus norvegicus
Database: miEAA, GO Annotations indirect mature

microRNAs (1):
rno-miR-200a-3p
